GO term: myo-inositol:sodium symporter activity
Species: Canis lupus familiaris
Database: Gene Ontology annotations
Description: Enables the transfer of a solute or solutes from one side of a membrane to the other according to the reaction: myo-inositol(out) + Na+(out) = myo-inositol(in) + Na+(in).
Identifier: GO:0005367
Parent terms: is a myo-inositol transmembrane transporter activity; is a solute:sodium symporter activity
Aspect: molecular function
Evidence codes: IBA biological aspect of ancestor; IDA direct assay

Genes annotated directly (1):
- SLC5A3 (solute carrier family 5 member 3): enables, IDA PMID:7537337; IBA
